Organism: Homo sapiens
Source: Rat Genome Database disease ontology annotations
Evidence codes: IAGP association of genotype and phenotype; IEA electronic annotation; IEP expression pattern

Genes annotated directly (8):
- C3 (complement C3): severity, IEP PMID:6342123
- VDR (vitamin D receptor): IEA from GAD PMID:15118671
- IL17A (interleukin 17A): IEP PMID:28875310
- MBL2 (mannose binding lectin 2): susceptibility, IAGP PMID:20650301
- CD163 (CD163 molecule): IEP PMID:22851198 | exacerbates, IEP PMID:28355218
- IL27 (interleukin 27): ameliorates, IEP PMID:26030183
- HLA-DQA1 (major histocompatibility complex, class II, DQ alpha 1): susceptibility, IAGP PMID:19698125
- CFB (complement factor B): severity, IEP PMID:6342123

Disease: lepromatous leprosy
A leprosy that results in early cutaneous lesions which consist of pale macules that are small, diffuse, and symmetric. This form of leprosy is characterized by hypoesthesia over extensor surfaces of the distal extremities, alopecia affecting lateral aspects of the eyebrows, saddle-nose deformity and oral lepromas.
Identifier: DOID:10887
Synonyms: cutaneous leprosies; Cutaneous Leprosy; lepromatous leprosies; nodular leprosies; nodular leprosy; type L leprosy
Parent terms: is a leprosy
